# acute chest syndrome

Organism: Danio rerio
Source: Alliance of Genome Resources disease annotations
Evidence codes: IEA electronic annotation

A lung disease that involves a vasoocclusive crisis of the pulmonary vasculature seen in patients with sickle cell anemia. The crisis is initiated by a lung infection, and the resulting inflammation and loss of oxygen tension leads to sickling of red cells and further vasoocclusion. The disease has symptom fever, has symptom pleuritic chest pain, has symptom tachypnea, has symptom cough, has symptom hypoxemia, has symptom marked leukocytosis, and has symptom diffuse infiltrates on chest radiograph.

Associated genes (10):
- vegfab (vascular endothelial growth factor Ab): implicated via orthology, IEA based on VEGFA (Hsa)
- gstt1a (glutathione S-transferase theta 1a): implicated via orthology, IEA based on GSTT1 (Hsa)
- hbba2 (hemoglobin, beta adult 2): implicated via orthology, IEA based on HBB (Hsa)
- hmox1a (heme oxygenase 1a): implicated via orthology, IEA based on HMOX1 (Hsa)
- gstm.2 (glutathione S-transferase mu tandem duplicate 2): implicated via orthology, IEA based on GSTM1 (Hsa)
- vegfaa (vascular endothelial growth factor Aa): implicated via orthology, IEA based on VEGFA (Hsa)
- cttn (cortactin): implicated via orthology, IEA based on CTTN (Hsa)
- gstm.1 (glutathione S-transferase mu, tandem duplicate 1): implicated via orthology, IEA based on GSTM1 (Hsa)
- hmox1b (heme oxygenase 1b): implicated via orthology, IEA based on HMOX1 (Hsa)
- gstt1b (glutathione S-transferase theta 1b): implicated via orthology, IEA based on GSTT1 (Hsa)

Identifier: DOID:1584
Synonyms: acute chest syndrome in sickle cell disease; Acute Chest Syndromes
Parent terms: is a sickle cell anemia; is a syndrome; is a lung disease; is a Respiration Disorders
